Set: glucuronosyltransferase activity (GO:0015020)
Species: Caenorhabditis elegans
Database: WormEnrichr library GO Molecular Function 2018
Set type: genes annotated to a Gene Ontology molecular function

Genes (77):
F54C1.1 glct-1 glct-2 glct-3 glct-4 glct-5 glct-6 rib-1 rib-2 sqv-8 ugt-1 ugt-10 ugt-11 ugt-12 ugt-13 ugt-14 ugt-15 ugt-16 ugt-17 ugt-18 ugt-19 ugt-2 ugt-20 ugt-21 ugt-22
ugt-23 ugt-24 ugt-25 ugt-26 ugt-27 ugt-28 ugt-29 ugt-3 ugt-30 ugt-31 ugt-32 ugt-33 ugt-34 ugt-35 ugt-36 ugt-37 ugt-38 ugt-39 ugt-4 ugt-40 ugt-41 ugt-42 ugt-43 ugt-44 ugt-45
ugt-46 ugt-47 ugt-48 ugt-49 ugt-5 ugt-50 ugt-51 ugt-52 ugt-53 ugt-54 ugt-55 ugt-56 ugt-57 ugt-58 ugt-59 ugt-6 ugt-60 ugt-61 ugt-62 ugt-63 ugt-64 ugt-65 ugt-66 ugt-67 ugt-7
ugt-8 ugt-9
